Organism: Homo sapiens
Source: DoRothEA, low-confidence levels D and E
Confidence scale: A (highest, curated) to E (lowest, predicted from motifs or co-expression)

Confidence E, positive mode of regulation (379):
AARS2, ABCB8, ABCC10, ABCC5, ABCC9, ACAD10, ACER2, ACIN1, ACSF3, ADARB2, ADD1, ADGRE2, AICDA, AKAP17A, ALG12, AMELY, AMER1, ANAPC5, ANGPTL6, ANKFY1, ANKRD52, APEX1, ARHGEF10L, ARHGEF11, ARHGEF18,
ARL17A, ASB11, ASB16, ATF6B, ATF7IP2, ATG7, ATM, BBS1, BCS1L, BFAR, BNC2, BRD10, BTBD10, BZW2, C10orf143, C15orf62, C2CD3, C3AR1, C5orf63, CAD, CASZ1, CCDC116, CCDC142, CD320, CENPB,
CENPV, CEP250, CEP41, CEPT1, CFAP44, CFAP61, CGA, CLEC17A, CLEC4D, CLEC7A, CLECL1, CMTR2, COG4, COMP, CPSF7, CRMP1, CUL9, CYB561A3, CYB5R5, DCTN6, DDX17, DEFB107B, DFFB, DHRS7C, DMAP1,
DMXL2, DNAJC9, DNASE1, DNMT3A, DROSHA, DYRK4, EBLN1, EBLN2, EDC3, EIF2AK1, EIF4G3, ELAC2, ELP1, EPB41L3, ERI2, ERMP1, ERV3-1, EXOC7, FAM106A, FAM107B, FAM156A, FAM234B, FAN1, FANCC, FBXW10,
FBXW10B, FCER2, FCSK, FKBP15, FOCAD, FRMD4A, FSHB, FUT2, GABPB2, GALNS, GANC, GH1, GJB6, GLOD4, GOLGA8R, GPER1, HDAC6, HDAC9, HECTD4, HEMK1, IBA57, IFT80, IGSF21, INO80E, INTS3,
IRX4, ITFG2, ITGAE, JMJD7-PLA2G4B, JRK, KANK1, KAT14, KDM4C, KIAA0753, KLHL12, KLRB1, KLRK1, LCOR, LDAH, LIPI, LITAF, LMO1, LONP2, LPCAT3, LRRK1, LTB4R2, MAB21L3, MACROD2, MAK, MARCHF11,
MCM3AP, MED15, MED23, MEIOB, METTL3, MID1, MIR1915HG, MKRN2OS, MKS1, MLLT10, MPDZ, MPHOSPH9, MPV17L, MTHFR, MTX3, MYH4, MYH8, MYO15A, MYO15B, MZF1, NAV2, NBEAL2, NBPF9, NCBP3, NDOR1,
NFATC2IP, NME4, NME6, NR2C2, NSD1, NSD2, NUDT13, NUDT6, OGFOD2, OR10A4, OR4K2, OR51B4, OR52N4, OR7C2, OSGEP, PAN2, PASK, PCDHGC4, PCGF3, PCM1, PDYN, PGBD4, PI4KA, PIP4K2B, PLEKHA5,
POLR2J3, POMT2, POU1F1, PPARG, PRB1, PRELID3A, PRL, PROX2, PRR14L, PSMG4, PSTK, PTCD2, PTX4, PUS7L, PZP, QRICH2, QTGAL, RABL2A, RAD50, RAD51AP2, RAF1, RANBP9, RBBP9, RBFOX1, RBM12B,
RBM4B, RBMY1F, RECQL5, REXO1, RFTN1, RGL4, RGS12, RGS17, RNASEL, RNF207, RNF213, RNF214, RPAP1, RPAP2, RPGRIP1, RPS15A, RPS7, RS1, SAMD15, SCRIB, SDF2L1, SDHA, SERGEF, SERPINB9, SETD4,
SETDB1, SH3KBP1, SIRPB2, SLC12A9, SLC13A4, SLC15A5, SLC23A3, SLC35D1, SLC35E2A, SLC36A1, SLC52A1, SLC5A9, SLC60A2, SLCO1A2, SLCO1B1, SLCO1B3, SLCO1B7, SLX4, SLX4IP, SMARCAD1, SMARCC2, SMG7, SNX15, SORCS2, SOSTDC1,
SPATA46, SPDYE1, SPG11, SPIN3, SPNS1, SREBF1, SRRM2, SRRM5, STAG3, STAT6, STIM1, STK11IP, STK36, SUGP2, SULT1B1, SZT2, TAS2R10, TAS2R19, TAS2R30, TAS2R4, TAS2R5, TAS2R50, TBC1D5, TBC1D9B, TBL1X,
TCEANC2, TCHP, TENT4A, TFAP2A, TGIF1, THTPA, TMCO6, TMEM184A, TMEM212, TMEM218, TMEM221, TMEM236, TMEM260, TMEM79, TNRC18, TRIM22, TRIM6, TRIM66, TRMT13, TRRAP, TSC2, TSHB, TSSK4, TUBA3D, TUBGCP6,
UBE3B, UBE4B, UBN2, UBTF, UPF2, USP19, UTY, VMAC, VPS50, VPS52, VPS53, VWF, WASHC1, WDR11, WDR27, WDR73, WIPI2, WNK1, XYLB, ZFP3, ZFP62, ZNF169, ZNF23, ZNF232, ZNF311,
ZNF317, ZNF320, ZNF337, ZNF341, ZNF384, ZNF397, ZNF429, ZNF431, ZNF497, ZNF518A, ZNF528, ZNF587, ZNF594, ZNF605, ZNF646, ZNF70, ZNF701, ZNF714, ZNF729, ZNF774, ZNF780B, ZNF793, ZNF808, ZNF81, ZNF862,
ZNF891, ZSCAN10, ZSCAN30, ZXDC

Transcription factor: LHX4 (LIM homeobox 4)
